GO term: cell migration to the midline involved in heart development
Species: Xenopus tropicalis
Database: Gene Ontology annotations
Description: The orderly movement of a cell toward the midline that contributes to the progression of the heart over time.
Identifier: GO:0003318
Parent terms: is a cell migration involved in heart development
Aspect: biological process
Evidence codes: IEA electronic annotation

Genes annotated directly (1):
- cemip2 (cell migration inducing hyaluronidase 2): acts upstream of or within, IEA
